Cancer cell, Brain, Glioblastoma
Homo sapiens, CellMarker 2.0

Cell Ontology: CL:0001064
Papers: PARP-1 protein expression in glioblastoma multiforme. European journal of histochemistry : EJH 2012 (PMID 22472897) | The proneural gene ASCL1 governs the transcriptional subgroup affiliation in glioblastoma stem cells by directly repressing the mesenchymal gene NDRG1. Cell death and differentiation 2019 (PMID 30538287) | Outer Radial Glia-like Cancer Stem Cells Contribute to Heterogeneity of Glioblastoma. Cell stem cell 2020 (PMID 31901251) | Pro-inflammatory and proliferative miPro-inflammatory and proliferative microglia drive progression of glioblastomacroglia drive progression of glioblastoma. Cell reports 2021 (PMID 34525361) | Imaging of Glioblastoma Tumor-Associated Myeloid Cells Using Nanobodies Targeting Signal Regulatory Protein Alpha. Frontiers in immunology 2021 (PMID 34917090) | Glioma targeted therapy: insight into future of molecular approaches. Molecular cancer 2022 (PMID 35135556) | The Non-N 6-Methyladenosine Epitranscriptome Patterns and Characteristics of Tumor Microenvironment Infiltration and Mesenchymal Transition in Glioblastoma. Frontiers in immunology 2022 (PMID 35154083) | Landscape of surfaceome and endocytome in human glioma is divergent and depends on cellular spatial organization. Proceedings of the National Academy of Sciences of the United States of America 2022 (PMID 35217608)
Tissue: Brain
Condition: Glioblastoma

Marker genes (20):
- BCAN (brevican): experiment (PMID 34917090)
- CD276 (CD276 molecule): review (PMID 35135556)
- DCX (doublecortin): experiment (PMID 31901251)
- DLX1 (distal-less homeobox 1): experiment (PMID 31901251)
- EGFR (epidermal growth factor receptor): experiment (PMID 30538287, 34525361, 35217608)
- GFAP (glial fibrillary acidic protein): experiment (PMID 31901251, 34525361)
- GPM6A (glycoprotein M6A): experiment (PMID 34917090)
- KLRB1 (killer cell lectin like receptor B1): reported as CD161; review (PMID 35135556)
- MARCKSL1 (MARCKS like 1): experiment (PMID 34917090)
- MIR9-1HG (MIR9-1 host gene): reported as C1orf61; experiment (PMID 34917090)
- MKI67 (marker of proliferation Ki-67): experiment (PMID 31901251)
- PARP1 (poly(ADP-ribose) polymerase 1): experiment (PMID 22472897)
- PDGFRA (platelet derived growth factor receptor alpha): experiment (PMID 34525361)
- PTN (pleiotrophin): experiment (PMID 34917090)
- PTPRZ1 (protein tyrosine phosphatase receptor type Z1): experiment (PMID 34917090)
- S100β: experiment (PMID 34525361)
- TIMP1 (TIMP metallopeptidase inhibitor 1): experiment (PMID 35154083)
- TUBA1A (tubulin alpha 1a): experiment (PMID 34917090)
- TUBB2B (tubulin beta 2B class IIb): experiment (PMID 34917090)
- VIM (vimentin): experiment (PMID 31901251)
